epidermis morphogenesis
Sus scrofa, Gene Ontology annotations

The process in which the anatomical structures of the epidermis are generated and organized. The epidermis is the outer epithelial layer of an animal, it may be a single layer that produces an extracellular material (e.g. the cuticle of arthropods) or a complex stratified squamous epithelium, as in the case of many vertebrate species.

Identifier: GO:0048730
Parent terms: is a morphogenesis of an epithelium; part of epidermis development
Child terms with annotated genes: hair follicle morphogenesis (11)
Aspect: biological process
Evidence codes: IEA electronic annotation

Genes annotated directly (1):
- WNT10A (Wnt family member 10A): involved in, IEA

Further genes annotated to more specific terms (10):
DLX3, DSC1, KDSR, KRT17, KRT25, KRT27, KRT28, KRT71, RHBDF2, TGFB2
